Gene list: DGCR6
Species: Homo sapiens
Database: Harmonizome dataset NURSA Protein-Protein Interactions
Description: DiGeorge syndrome critical region gene 6. DiGeorge syndrome, and more widely, the CATCH 22 syndrome, are associated with microdeletions in chromosomal region 22q11.2. The product of this gene shares homology with the Drosophila melanogaster gonadal protein, which participates in gonadal and germ cell development, and with the gamma-1 subunit of human laminin. This gene is a candidate for involvement in DiGeorge syndrome pathology and in schizophrenia. [provided by RefSeq, Nov 2008] (NCBI Entrez Gene Database, 8214)
Link: http://www.ncbi.nlm.nih.gov/gene/8214
Set type: interacting protein
Association: protein-protein associations by co-occurrence of proteins in complexes recovered using IP-MS
Measurement: protein complex by immuno-precipitation followed by mass spectrometry

Genes (1):
APPL1
